Transcription factor: ZNF883 (zinc finger protein 883)
Species: Homo sapiens
Database: ChEA3 tissue library, liver
Content: genes co-expressed with the factor in samples of this tissue

Co-expressed genes (300):
DUXAP8 RPL23AP51 MIPEPP3 SCAMP1 AC018804.6 CTD-2547E10.6 PPP1R2 KRT4 UCHL3 RP11-23J9.6 RP1-37E16.12 RP11-475I24.9 HCG22 RP11-74C1.2 PCBP2P1 AC093724.2 RP11-407P15.1 SPINK7 FAM25A HSFY2 CTD-2666L21.1 AC005779.2 XX-FW81066F1.2 RP5-937E21.8 SCGB1A1
RP11-343C2.7 RP11-84A14.6 AC007228.8 NUS1P2 BP-2171C21.2 PPP1R2P2 CCDC179 RP11-236F9.2 RP11-403I13.4 DEFB109D PTCHD3P1 BMS1P21 TEX12 AC007389.1 STRIP1 API5P2 H3P4 RP11-157L3.6 OFD1P6Y SMURF2P1 AC018735.1 RP11-403I13.9 ST13P5 RPS21P4 LRRC77P
HNRNPA1P7 YTHDF3 RPL13P6 PFN1P6 PSPC1P1 CLCA4 AC092835.2 UBE2L2 RP11-382B18.5 GLUD1P6 RP13-210D15.4 RP11-369J21.13 RP11-343C2.9 RPL23AP87 RP11-741G21.1 RP11-15B24.3 RP11-25H11.1 SLC30A5 GPR79P VPS11 C1QTNF9B CHMP4A ULK4P2 CTD-2285G11.1 MUC22
RP11-303G3.6 AL365273.1 RP11-1221G12.2 HNRNPCP2 RP11-342A23.1 RP11-508N22.9 RP4-614O4.11 IDI2 ST3GAL1P1 TRIM26BP ZNF705EP RP11-574E24.3 CLDN34 PFN1P3 PGBD4P3 ASB15 PCBP2 NCOR1P1 ANKRD7 CALML3 BMS1P7 TSSK1B RP11-73B2.6 MRPL35P3 RP11-123K3.4
AC144568.4 CLCP1 AC213203.1 PSMB3P2 FBP2 BMS1P4 FAM238A RNF2P1 CCPG1 RP11-346J10.2 RP11-727A23.1 IMPA1P1 FAM25BP ANKRD20A17P FADS2B SLC6A21P ENPP7P4 AC010642.2 AC023908.1 OR5AK2 RP11-212P7.1 ZP3RP GCSHP3 CTD-2313N18.7 HNRNPA1P62
OR6M3P AC000095.12 PRIM2 RP11-505K9.4 MED28P7 RP11-128B16.5 SIGLEC22P RPL23AP34 ATE1OSP OR5BT1P FAM91A3P LINC00674 LMAN1L IFITM4P ZNF705A AC092798.2 GJA9 RP11-100G15.12 BMS1P3 RP11-478C6.2 FAM91A1 RPL13AP7 CCL27 RP11-885B4.2 GPN1
RIOX1 RP11-96L14.7 RP11-69H7.2 AP002884.2 RP11-55J15.2 ADRB3 RP11-77K12.5 LINC03124 AC243587.1 HMGN2P5 RP11-605P22.1 BMS1P22 RP11-553K23.2 SYNJ2BP-COX16 RP11-322E11.6 RP11-274B21.13 RP11-1281K21.2 CTD-2207L17.1 CH17-478G19.2 OR2A1 RP3-454G6.2 RP11-23J9.7 FGF10 ESRRAP2 OVCA2
RP11-697N18.3 ANTXRLP1 RP11-98L12.2 RP3-465N24.5 CFAP99 RP11-214K3.25 HMGN2P38 FXYD6-FXYD2 HMGN2P28 RP11-307N16.6 AC025263.3 GS1-259H13.13 ZFP90 CTC-312O10.2 RP5-1065J22.4 RPSAP41 RP11-10G12.2 HMGN2P27 RPL23AP53 PFN1P4 DEFB109B ABHD16A CSNK2A3 C5orf67 RPL13AP25
RP11-266K4.1 MT1CP SPTLC1P1 AC016582.2 RP11-795F19.5 WASHC2FP RP11-403P17.5 AC010547.9 RBBP4P2 NLRP3P1 H3-7 FAM238B TRGV1 LA16C-306E5.2 CTC-490E21.12 DCP1A AC130709.1 CSPG4P5 RP11-206L10.8 SUGT1P1 ADAD2 OR5BK1P POLDIP2 COX7BP2 KIAA0040
GOLGA8M TSSK2 RP11-453E17.3 AC073135.8 CICP6 RP11-402G3.3 GNRHR SFTA3 RP11-119D9.4 RP11-6B6.3 CEP164P1 HAPSTR1 RPS4XP16 OR2C3 PKD1L3 RSU1P3 RP11-58C22.1 PDZK1P1 ENPP7P1 UBXN8 RP11-330M2.4 RPL23AP65 OR5AK1P GLUD1P2 EEF1DP2
CRNN SAA2-SAA4 C3orf80 AC010091.1 RP11-104G3.2 PDE4DIPP4 DNAAF4 HMGB3P20 SVIL2P ADIPOQ RP11-702H23.2 RPL23AP18 ULK4P1 CD99P1 GLUD1P3 VN1R34P IGKJ2 OR6U2P AC004381.8 ZNRF2P2 RP11-143H17.1 DPPA2P3 WASHC2EP RP11-360D2.1 OR10J7P
NUP210P3 RP4-777O23.3 RP11-403F21.4 KRT78 PPP1R2B ERICH6 MT1DP REG3G CATSPERZ RPL23AP52 CA5B RP11-643G16.4 RP11-27I1.4 PTMAP4 OR6E1P RP11-464D20.2 FAM86EP RP11-262H14.11 RP11-64D22.5 ERICH2 RP11-17M15.2 RP11-260N14.1 RP11-248C1.3 ZFP92 RP11-211N8.3
